Organism: Homo sapiens
Source: miEAA, miRWalk GO mature

microRNAs (86):
hsa-miR-17-5p, hsa-miR-183-5p, hsa-miR-361-5p, hsa-miR-423-3p, hsa-miR-744-5p, hsa-miR-142-3p, hsa-miR-107, hsa-miR-425-5p, hsa-miR-18a-5p, hsa-miR-185-3p, hsa-let-7e-5p, hsa-let-7a-5p, hsa-miR-214-3p, hsa-miR-124-3p, hsa-miR-155-5p, hsa-miR-760, hsa-miR-769-5p, hsa-miR-100-5p, hsa-miR-192-5p, hsa-miR-93-5p, hsa-miR-25-3p, hsa-let-7c-5p, hsa-miR-1303, hsa-miR-221-3p, hsa-miR-10a-5p,
hsa-miR-93-3p, hsa-miR-24-3p, hsa-miR-191-5p, hsa-miR-877-5p, hsa-miR-19b-3p, hsa-miR-1-3p, hsa-miR-149-5p, hsa-miR-92b-3p, hsa-miR-23a-3p, hsa-miR-132-3p, hsa-miR-125b-5p, hsa-miR-30e-5p, hsa-miR-1226-3p, hsa-let-7b-5p, hsa-miR-1180-3p, hsa-miR-219a-5p, hsa-miR-324-5p, hsa-miR-331-3p, hsa-miR-378a-3p, hsa-miR-151a-3p, hsa-miR-20a-5p, hsa-miR-10b-5p, hsa-miR-193b-3p, hsa-miR-23b-3p, hsa-miR-130b-3p,
hsa-miR-421, hsa-miR-26b-5p, hsa-miR-15a-5p, hsa-miR-7-5p, hsa-miR-940, hsa-miR-342-5p, hsa-miR-877-3p, hsa-miR-222-3p, hsa-miR-346, hsa-miR-1236-3p, hsa-miR-186-5p, hsa-miR-29c-3p, hsa-miR-15b-5p, hsa-miR-423-5p, hsa-miR-98-5p, hsa-miR-30a-5p, hsa-miR-122-5p, hsa-miR-29a-3p, hsa-miR-320a-3p, hsa-miR-615-3p, hsa-miR-92a-3p, hsa-miR-18a-3p, hsa-miR-30b-5p, hsa-miR-215-5p, hsa-miR-196a-5p,
hsa-miR-200a-3p, hsa-miR-1229-3p, hsa-miR-106b-5p, hsa-miR-378a-5p, hsa-miR-99a-5p, hsa-miR-148a-3p, hsa-miR-375-3p, hsa-miR-26a-5p, hsa-miR-324-3p, hsa-miR-484, hsa-miR-16-5p

microRNA set: GO0006521 regulation of cellular amino acid metabolic process
